Organism: Homo sapiens
Source: Harmonizome dataset DisGeNET Gene-Disease Associations
Set type: disease
Association: gene-disease associations curated from genetic association studies
Measurement: genetic association by data aggregation from genome-wide association and other genetic association studies

Genes (8):
COL4A2 LPA F5 COLGALT1 AR TP63 TUBA1A COL4A1

Set: Porencephaly
NT MGI. (Human Disease Ontology, DOID_0060263)
Link: https://www.disgenet.org/browser/0/1/0/C4082173
